Gene list: Circadian rhythm
Species: Drosophila melanogaster
Database: FlyEnrichr library KEGG 2019
Set type: genes taking part in a curated pathway

Genes (9):
Clk cyc dco gskt Pdp1 per sgg tim vri
